# positive regulation of membrane repolarization during ventricular cardiac muscle cell action potential

Organism: Sus scrofa
Source: Gene Ontology annotations
Aspect: biological process
Evidence codes: IEA electronic annotation

Any process that activates or increases the frequency, rate or extent of membrane repolarization during ventricular cardiac muscle cell action potential.

Genes annotated directly (1):
- RNF207 (ring finger protein 207): involved in, IEA

Identifier: GO:1905026
Synonyms: up regulation of membrane repolarization during ventricular cardiac muscle cell action potential; up-regulation of membrane repolarization during ventricular cardiac muscle cell action potential; upregulation of membrane repolarization during ventricular cardiac muscle cell action potential
Parent terms: is a regulation of membrane repolarization during ventricular cardiac muscle cell action potential; is a positive regulation of membrane repolarization during cardiac muscle cell action potential
Regulates: positively regulates membrane repolarization during ventricular cardiac muscle cell action potential
